Disease: Dyskinesia with Orofacial Involvement
Species: Homo sapiens
Database: Rat Genome Database disease ontology annotations
Identifier: DOID:9007924
Synonyms: familial dyskinesia with facial myokymia; FDFM
Parent terms: is a Myokymia; is a Dyskinesias
Child terms with annotated genes: Dyskinesia with Orofacial Involvement, Autosomal Recessive (1); Dyskinesia with Orofacial Involvement, Autosomal Dominant (1)
Evidence codes: EXP inferred from experiment; IAGP association of genotype and phenotype

Genes annotated directly (1):
- ADCY5 (adenylate cyclase 5): EXP from CTD; IAGP from ClinVar PMID:22782511; IAGP from ClinVar PMID:24700542; 2 more
